Organism: Mus musculus
Source: Enrichr library MGI Mammalian Phenotype 2017
Set type: genes associated with a phenotype

Genes (11):
- CTSV
- Rassf5 (Ras association (RalGDS/AF-6) domain family member 5)
- Ncaph2 (non-SMC condensin II complex, subunit H2)
- Zmpste24 (zinc metallopeptidase, STE24)
- Jak3 (Janus kinase 3)
- Runx1 (runt related transcription factor 1)
- Nfkb2 (nuclear factor of kappa light polypeptide gene enhancer in B cells 2, p49/p100)
- Prkdc (protein kinase, DNA activated, catalytic polypeptide)
- Pip (prolactin induced protein)
- Map3k14 (mitogen-activated protein kinase kinase kinase 14)
- Lama2 (laminin, alpha 2)

Gene set: MP:0009543 abnormal thymus corticomedullary boundary morphology
